Organism: Homo sapiens
Source: Enrichr library DisGeNET
Set type: genes associated with a disease
Resource: https://www.disgenet.org

Genes (9):
CHRM3 BCL2L1 CBL ATRX HSD3B2 INSL3 CASP3 GPX4 RXFP2

Gene set: Abdominal Cryptorchidism
